# PC(18:0/16:0)

Organism: Homo sapiens
Source: Harmonizome dataset HMDB Metabolites of Enzymes
Set type: metabolite
Association: protein-metabolite associations by manual literature curation
Measurement: association by literature curation

Genes (77):
ABCB4, APOA5, ARFGAP1, ATP10A, ATP10B, ATP10D, ATP11A, ATP11B, ATP11C, ATP8A1, ATP8A2, ATP8B1, ATP8B2, ATP8B3, ATP8B4, ATP9A, BDH1, CEPT1, CHKA, CHPT1, CLC, LCAT, LPCAT1, LPCAT2, LPCAT3,
LRAT, LYPLA1, LYPLA2, MOGAT2, PCTP, PCYT1A, PCYT1B, PEBP1, PEBP4, PEMT, PITPNA, PITPNB, PITPNM1, PITPNM2, PITPNM3, PLA2G10, PLA2G12A, PLA2G12B, PLA2G15, PLA2G1B, PLA2G2A, PLA2G2C, PLA2G2D, PLA2G2E, PLA2G2F,
PLA2G3, PLA2G4A, PLA2G4B, PLA2G4C, PLA2G4D, PLA2G4E, PLA2G4F, PLA2G5, PLA2G6, PLB1, PLCD3, PLD1, PLD2, PLD3, PLD4, PLD6, PLSCR1, PLSCR2, PLSCR3, PLSCR4, PLSCR5, PLTP, PNPLA6, PTDSS1, SCGB1A1,
SGMS1, SGMS2

Link: http://www.hmdb.ca/metabolites/HMDB08034
